Organism: Homo sapiens
Source: miEAA, GO Annotations indirect mature

microRNAs (120):
hsa-miR-1-3p, hsa-miR-103a-3p, hsa-miR-106b-5p, hsa-miR-1226-3p, hsa-miR-1229-3p, hsa-miR-1249-5p, hsa-miR-1252-5p, hsa-miR-1275, hsa-miR-128-1-5p, hsa-miR-128-2-5p, hsa-miR-1321, hsa-miR-140-3p, hsa-miR-147a, hsa-miR-149-3p, hsa-miR-15a-5p, hsa-miR-15b-5p, hsa-miR-16-5p, hsa-miR-188-5p, hsa-miR-195-5p, hsa-miR-19b-3p, hsa-miR-214-3p, hsa-miR-218-5p, hsa-miR-221-3p, hsa-miR-224-5p, hsa-miR-30a-5p,
hsa-miR-30b-5p, hsa-miR-31-5p, hsa-miR-3150b-3p, hsa-miR-3184-5p, hsa-miR-324-3p, hsa-miR-331-3p, hsa-miR-34a-5p, hsa-miR-3619-5p, hsa-miR-3665, hsa-miR-3688-5p, hsa-miR-3911, hsa-miR-423-3p, hsa-miR-423-5p, hsa-miR-424-5p, hsa-miR-4325, hsa-miR-4447, hsa-miR-4472, hsa-miR-4510, hsa-miR-4524a-5p, hsa-miR-4524b-5p, hsa-miR-4525, hsa-miR-4533, hsa-miR-4651, hsa-miR-4665-5p, hsa-miR-4690-5p,
hsa-miR-4701-5p, hsa-miR-4722-5p, hsa-miR-4723-5p, hsa-miR-4728-5p, hsa-miR-4739, hsa-miR-4747-5p, hsa-miR-4756-5p, hsa-miR-4779, hsa-miR-4780, hsa-miR-4784, hsa-miR-484, hsa-miR-497-5p, hsa-miR-5010-5p, hsa-miR-503-5p, hsa-miR-5196-5p, hsa-miR-532-3p, hsa-miR-541-3p, hsa-miR-5681a, hsa-miR-5698, hsa-miR-588, hsa-miR-608, hsa-miR-6089, hsa-miR-6090, hsa-miR-6127, hsa-miR-6129,
hsa-miR-6130, hsa-miR-6133, hsa-miR-615-3p, hsa-miR-6165, hsa-miR-623, hsa-miR-625-5p, hsa-miR-644a, hsa-miR-646, hsa-miR-651-3p, hsa-miR-654-5p, hsa-miR-656-5p, hsa-miR-665, hsa-miR-6748-5p, hsa-miR-6750-5p, hsa-miR-6756-5p, hsa-miR-6766-5p, hsa-miR-6769a-5p, hsa-miR-6769b-5p, hsa-miR-6780b-3p, hsa-miR-6781-5p, hsa-miR-6782-5p, hsa-miR-6784-5p, hsa-miR-6785-5p, hsa-miR-6797-5p, hsa-miR-6809-5p,
hsa-miR-6815-5p, hsa-miR-6822-5p, hsa-miR-6825-5p, hsa-miR-6838-5p, hsa-miR-6865-5p, hsa-miR-6866-3p, hsa-miR-6870-5p, hsa-miR-6883-5p, hsa-miR-7106-5p, hsa-miR-7111-5p, hsa-miR-744-5p, hsa-miR-761, hsa-miR-765, hsa-miR-7703, hsa-miR-877-3p, hsa-miR-92a-2-5p, hsa-miR-92a-3p, hsa-miR-92b-3p, hsa-miR-93-5p, hsa-miR-99a-5p

microRNA set: postsynaptic neurotransmitter receptor internalization (GO:0098884)
